# decreased mitochondrial DNA content

Organism: Rattus norvegicus
Source: Rat Genome Database, Mammalian Phenotype annotations

less than expected amount of DNA contained within the mitochondria of a mammalian cell

Genes whose perturbation gives this phenotype (1):
- Ercc6 (ERCC excision repair 6, chromatin remodeling factor): PMID:31644904

Identifier: MP:0011639
Synonyms: decreased mitochondrial genome size; decreased mtDNA amount; reduced mitochondrial DNA content
Parent terms: is a abnormal mitochondrial chromosome morphology
